Delta(24)-sterol reductase (DHCR24)
Therapeutic Target Database, literature-reported target

Gene: DHCR24
Synonyms: Seladin-1; Diminuto/dwarf1 homolog; DHCR24
Class: CH-CH donor oxidoreductase
EC number: EC 1.3.1.72
Function: Catalyzes the reduction of the delta-24 double bond of sterol intermediates. Protects cells from oxidative stress by reducing caspase 3 activity during apoptosis induced by oxidative stress. Also protects against amyloid-beta peptide-induced apoptosis.

Drugs by highest clinical status
Preclinical: T-226293 (inhibitor)
Investigative: Diazacholesterol (inhibitor)
